# MAZ (MYC associated zinc finger protein) (part 6 of 7)

Organism: Homo sapiens
Source: GTRD 20.06
Method: at least one ChIP-seq meta-cluster of the factor in the promoter, -1000 to +100 bp from the transcription start site

Bound genes, continued:
P2RY8 P3H1 P3H2 P3H2-AS1 P3H3 P3H4 P3R3URF P3R3URF-PIK3R3 P4HA1 P4HA2 P4HA3 P4HB P4HTM PA2G4 PAAF1 PABIR1 PABIR2 PABIR3 PABPC1 PABPC1L PABPC4 PABPN1 PACC1 PACRG PACRGL
PACS1 PACS2 PACSIN1 PACSIN2 PACSIN3 PADI1 PADI2 PADI4 PAEPP1 PAF1 PAFAH1B1 PAFAH1B2 PAFAH1B3 PAFAH2 PAG1 PAGE5 PAGR1 PAICS PAIP1 PAIP2 PAIP2B PAK1 PAK1IP1 PAK2 PAK3
PAK4 PAK5 PALB2 PALD1 PALLD PALM PALM2 PALM2AKAP2 PALM3 PALMD PALS1 PALS2 PAM PAM16 PAMR1 PAN2 PAN3 PANK1 PANK1-AS1 PANK2 PANK3 PANK3P1 PANK4 PANO1 PANX1
PANX2 PAOX PAPLN PAPOLA PAPOLB PAPOLG PAPSS1 PAPSS2 PAQR3 PAQR4 PAQR5 PAQR5-DT PAQR7 PAQR8 PAQR9 PAQR9-AS1 PARAIL PARD3 PARD3B PARD6A PARD6B PARD6G PARG PARK7 PARL
PARLP2 PARM1 PARM1-AS1 PARN PARP1 PARP10 PARP11 PARP12 PARP14 PARP15 PARP16 PARP2 PARP3 PARP4 PARP6 PARP8 PARP9 PARPBP PARS2 PARVB PASD1 PASK PATJ PATL1 PATL1-DT
PATL2 PATZ1 PAWR PAWRP1 PAX2 PAX3 PAX6 PAX8-AS1 PAX9 PAXBP1 PAXBP1-AS1 PAXIP1 PAXIP1-DT PBDC1 PBK PBLD PBRM1 PBX1 PBX1-AS1 PBX2 PBX3 PBX4 PBXIP1 PC PCAT19
PCBD1 PCBD2 PCBP1 PCBP1-AS1 PCBP2 PCBP3 PCBP4 PCCA PCCB PCDH1 PCDH10 PCDH10-DT PCDH15 PCDH17 PCDH18 PCDH7 PCDH9 PCDHA14 PCDHAC2 PCDHB1-AS1 PCDHB18P PCDHGA10 PCDHGA11 PCDHGA9 PCDHGB3
PCDHGB6 PCDHGC3 PCED1A PCF11 PCGF1 PCGF2 PCGF3 PCGF3-AS1 PCGF3-AS2 PCGF5 PCGF6 PCHILR PCID2 PCIF1 PCK2 PCLAF PCLO PCM1 PCMT1 PCMTD1 PCMTD2 PCNA PCNP PCNT PCNX1
PCNX2 PCNX3 PCNX4 PCNX4-DT PCOLCE PCOLCE-AS1 PCP4L1 PCSK1 PCSK1N PCSK2 PCSK4 PCSK5 PCSK6 PCSK6-AS1 PCSK7 PCTP PCYOX1 PCYOX1L PCYT1A PCYT2 PDAP1 PDCD1 PDCD10 PDCD11 PDCD2
PDCD2L PDCD4 PDCD5 PDCD6 PDCD6IP PDCD6IPP1 PDCD6IPP2 PDCD7 PDCL PDCL3 PDCL3P7 PDE11A PDE1B PDE1C PDE2A PDE2A-AS1 PDE3A PDE4A PDE4B PDE4C PDE4D PDE4D-AS1 PDE4DIP PDE4DIPP6 PDE5A
PDE6A PDE6D PDE7B PDE7B-AS1 PDE8A PDE8B PDE9A PDF PDGFA PDGFA-DT PDGFB PDGFC PDGFD PDGFRA PDGFRB PDHA1 PDHX PDIA3 PDIA4 PDIA5 PDIA6 PDIK1L PDK1 PDK2 PDK3
PDK4 PDLIM1 PDLIM1P2 PDLIM1P4 PDLIM2 PDLIM3 PDLIM5 PDLIM7 PDP1 PDP2 PDPK1 PDPN PDPR PDPR2P PDRG1 PDS5A PDS5B PDSS1 PDSS2 PDXDC1 PDXDC2P PDXDC2P-NPIPB14P PDXK PDZD11 PDZD2
PDZD4 PDZD7 PDZD8 PDZD9 PDZK1 PDZRN3 PEA15 PEA15-AS1 PEAK1 PEAK3 PEBP1 PEBP4 PEBP4-AS1 PECR PEDS1 PEDS1-UBE2V1 PEF1 PEG10 PEG13 PELI1 PELI2 PELI3 PELO PELO-AS1 PELP1
PELP1-DT PEMT PEPD PER1 PER2 PER3 PERP PES1 PET100 PET117 PEX1 PEX10 PEX11A PEX11B PEX11G PEX12 PEX13 PEX14 PEX16 PEX19 PEX2 PEX26 PEX3 PEX39 PEX5
PEX6 PFAS PFDN1 PFDN2 PFDN4 PFDN5 PFDN6 PFKFB2 PFKFB3 PFKFB3-AS1 PFKFB4 PFKL PFKM PFKP PFN1 PFN2 PFN4 PGA5 PGAM1 PGAM1P5 PGAM5 PGAP1 PGAP2 PGAP3 PGAP4
PGAP6 PGBD1 PGBD2 PGBD4 PGBD5 PGCKA1 PGD PGDP1 PGF PGGT1B PGK1 PGLS PGLS-DT PGLYRP2 PGLYRP3 PGM1 PGM2 PGM2L1 PGM3 PGM5 PGM5P2 PGP PGPEP1 PGPEP1L PGR
PGRMC1 PGRMC2 PGS1 PHACTR1 PHACTR2 PHACTR3 PHACTR3-AS1 PHACTR4 PHAF1 PHAX PHB1 PHB2 PHC1 PHC2 PHC3 PHF1 PHF10 PHF11 PHF12 PHF13 PHF14 PHF19 PHF2 PHF20 PHF20L1
PHF21A PHF21B PHF23 PHF24 PHF3 PHF5A PHF6 PHF7 PHF8 PHGDH PHIP PHKA1 PHKA2 PHKB PHKG2 PHLDA1 PHLDA2 PHLDA3 PHLDB1 PHLDB2 PHLDB3 PHLPP1 PHLPP2 PHOSPHO1 PHOSPHO2
PHPT1 PHRF1 PHTF1 PHTF2 PHYH PHYHD1 PHYHIP PHYHIPL PHYKPL PI4K2A PI4K2B PI4KA PI4KB PIANP PIAS1 PIAS2 PIAS3 PIAS4 PIBF1 PICALM PICART1 PICK1 PID1 PIDD1 PIERCE1
PIERCE2 PIEZO1 PIEZO2 PIF1 PIGA PIGB PIGBOS1 PIGC PIGF PIGH PIGK PIGL PIGM PIGN PIGO PIGO-AS1 PIGP PIGQ PIGR PIGS PIGT PIGU PIGV PIGW PIGX
PIGZ PIH1D1 PIH1D2 PIK3AP1 PIK3C2A PIK3C2B PIK3C3 PIK3CA PIK3CA-DT PIK3CB PIK3CD PIK3CD-AS2 PIK3IP1 PIK3R1 PIK3R2 PIK3R3 PIK3R4 PIK3R5 PIK3R6 PIKFYVE PILRA PIM1 PIM2 PIM3 PIMREG
PIN1 PIN1-DT PIN4 PINK1 PINX1 PIP4K2A PIP4K2B PIP4K2C PIP4P1 PIP4P2 PIP5K1A PIP5K1B PIP5K1C PIP5KL1 PIPOX PIR PISD PITHD1 PITPNA PITPNA-AS1 PITPNB PITPNC1 PITPNM1 PITPNM2 PITRM1
PITX1 PITX1-AS1 PITX2 PITX3 PIWIL1 PIWIL3 PIWIL4 PJA1 PJA2 PJVK PKD1 PKD1L1-AS1 PKD1L2 PKD1P6 PKD2 PKD2L2 PKDCC PKHD1L1 PKIA PKIB PKIG PKM PKMP3 PKMYT1 PKN1
PKN2 PKN3 PKNOX1 PKNOX2 PKNOX2-DT PKP1 PKP2 PKP3 PKP4 PKP4-AS1 PLA1A PLA2G12A PLA2G12B PLA2G15 PLA2G2C PLA2G3 PLA2G4C PLA2G4E-AS1 PLA2G5 PLAAT3 PLAC8 PLAG1 PLAGL1 PLAGL2 PLAT
PLAU PLAUR PLBD1 PLBD2 PLCB2 PLCB3 PLCB4 PLCD1 PLCD3 PLCD4 PLCE1 PLCE1-AS2 PLCG1 PLCG1-AS1 PLCH1 PLCH2 PLCL1 PLCL2 PLCXD1 PLCXD2 PLD1 PLD2 PLD3 PLD4 PLD5
PLD6 PLEC PLEK PLEK2 PLEKHA2 PLEKHA3 PLEKHA4 PLEKHA5 PLEKHA6 PLEKHA7 PLEKHA8 PLEKHA8P1 PLEKHB1 PLEKHB2 PLEKHF1 PLEKHF2 PLEKHG1 PLEKHG2 PLEKHG3 PLEKHG4 PLEKHG4B PLEKHG5 PLEKHH1 PLEKHH2 PLEKHH3
PLEKHJ1 PLEKHM1 PLEKHM2 PLEKHM3 PLEKHN1 PLEKHO1 PLEKHO2 PLGRKT PLIN1 PLIN2 PLIN3 PLIN5 PLK1 PLK2 PLK3 PLK4 PLK5 PLLP PLOD1 PLOD3 PLP2 PLPBP PLPP1 PLPP2 PLPP3
PLPP4 PLPP5 PLPP6 PLPPR1 PLPPR2 PLPPR5 PLS1 PLS3 PLSCR1 PLSCR3 PLSCR4 PLXDC1 PLXDC2 PLXNA2 PLXNA3 PLXNA4 PLXNB1 PLXNB2 PLXNB3 PLXNC1 PLXND1 PM20D2 PMAIP1 PMEL PMEPA1
PMF1 PMF1-BGLAP PML PMM1 PMP22 PMPCA PMPCB PMS1 PMS2 PMS2P1 PMS2P3 PMS2P4 PMVK PNCK PNISR PNKD PNKP PNMA1 PNMA2 PNMT PNN PNO1 PNOC PNP PNPLA1
PNPLA2 PNPLA3 PNPLA6 PNPLA7 PNPLA8 PNPT1 PNRC1 PNRC1-DT PNRC2 POC1A POC1B-GALNT4 POC5 PODXL PODXL2 POFUT1 POFUT2 POFUT3 POFUT4 POGK POGLUT1 POGLUT2 POGLUT3 POGZ POLA1 POLB
POLD1 POLD2 POLD3 POLD4 POLDIP2 POLDIP3 POLE POLE2 POLE3 POLE4 POLE4P1 POLG POLG-DT POLG2 POLH POLI POLK POLL POLM POLN POLQ POLR1A POLR1B POLR1C POLR1E
POLR1G POLR1H POLR1HASP POLR2B POLR2C POLR2D POLR2E POLR2F-AS1 POLR2G POLR2H POLR2I POLR2J POLR2J2 POLR2J2-UPK3BL1 POLR2J3-UPK3BL2 POLR2J4 POLR2L POLR2M POLR3A POLR3B POLR3C POLR3D POLR3E POLR3F POLR3G
POLR3GL POLR3H POLR3K POLRMTP1 POLRMTP2 POM121 POM121C POM121L2 POMGNT2 POMK POMP POMT1 POMT2 PON2 POP1 POP4 POP5 POP7 POPDC1 POPDC1-AS1 POPDC2 POPDC3 POR PORCN PORCN-DT
POT1 POU2AF1 POU2AF3 POU2F1 POU2F2 POU3F1 POU3F2 POU3F3 POU4F2 POU5F1P6 POU6F1 POU6F2 PPA1 PPA2 PPAN PPAN-P2RY11 PPARA PPARD PPARG PPARGC1A PPARGC1B PPAT PPCDC PPDPF PPDPFL
PPEF1 PPEF2 PPFIA1 PPFIA2 PPFIA3 PPFIA4 PPFIBP1 PPFIBP2 PPHLN1 PPIA PPIAP46 PPIAP49 PPIAP64 PPIAP68 PPIAP84 PPIB PPIC PPID PPIE PPIEL PPIF PPIG PPIH PPIL2 PPIL3
PPIL4 PPIL6 PPIP5K2 PPL PPM1A PPM1B PPM1D PPM1F PPM1G PPM1H PPM1J PPM1K PPM1K-DT PPM1L PPM1M PPM1N PPME1 PPOX PPP1CA PPP1CB PPP1CC PPP1R10 PPP1R11 PPP1R12A PPP1R12A-AS1
PPP1R12B PPP1R12C PPP1R13B PPP1R13B-DT PPP1R13L PPP1R14A PPP1R14B PPP1R14B-AS1 PPP1R14C PPP1R15A PPP1R15B PPP1R16A PPP1R18 PPP1R1A PPP1R1C PPP1R2 PPP1R21 PPP1R26 PPP1R26-AS1 PPP1R35 PPP1R35-AS1 PPP1R37 PPP1R3B PPP1R3D PPP1R3E
PPP1R3F PPP1R3G PPP1R42 PPP1R7 PPP1R8 PPP1R9A PPP1R9B PPP2CA PPP2CB PPP2R1A PPP2R1B PPP2R2A PPP2R2B PPP2R2C PPP2R2D PPP2R3A PPP2R3B PPP2R3C PPP2R5A PPP2R5B PPP2R5C PPP2R5E PPP3CA PPP3CA-DT PPP3CB
PPP3CB-AS1 PPP3CC PPP3R1 PPP4C PPP4R1 PPP4R2 PPP4R3A PPP4R3B PPP4R3B-DT PPP4R4 PPP5C PPP5D1P PPP6C PPP6R1 PPP6R2 PPP6R3 PPRC1 PPT1 PPT2 PPT2-EGFL8 PPTC7 PPWD1 PQBP1 PRAC1 PRAC2
PRADC1 PRAF2 PRAG1 PRAME PRAME-AS PRANCR PRC1 PRC1-AS1 PRCC PRCD PRCP PRDM1 PRDM10 PRDM10-DT PRDM11 PRDM12 PRDM15 PRDM16 PRDM16-DT PRDM2 PRDM4 PRDM5 PRDM6 PRDM6-AS1 PRDM8
PRDX1 PRDX2 PRDX3 PRDX4 PRDX5 PRDX6 PREB PRECSIT PRELID1 PRELID2 PRELID3A PRELID3B PRELID3BP5 PRELP PREP PREPL PREX1 PREX2 PRH1 PRH1-PRR4 PRICKLE1 PRICKLE2 PRICKLE2-AS3 PRICKLE2-DT PRICKLE3
PRIM1 PRIM2 PRIMA1 PRIMPOL PRKAA1 PRKAA2 PRKAB1 PRKAB2 PRKACA PRKACB PRKAG1 PRKAG2 PRKAR1A PRKAR1B PRKAR2A PRKAR2A-AS1 PRKAR2B PRKCA PRKCB PRKCD PRKCE PRKCG PRKCH PRKCI PRKCQ
PRKCQ-AS1 PRKCSH PRKCZ PRKCZ-AS1 PRKCZ-DT PRKD1 PRKD2 PRKD3 PRKD3-DT PRKDC PRKG1 PRKG1-AS1 PRKG2 PRKN PRKRA PRKRIP1 PRKY PRLR PRM3 PRMT1 PRMT2 PRMT2IP PRMT3 PRMT5 PRMT5-DT
PRMT6 PRMT7 PRMT8 PRMT9 PRNP PRO1804 PROCA1 PROCR PRODH2 PRODHLP PROK2 PROKR1 PROM1 PRORP PROS1 PROSER1 PROSER2-AS1 PROSER3 PROX1 PROX1-AS1 PROX2 PRP4K PRPF18 PRPF19 PRPF3
PRPF31 PRPF38A PRPF38B PRPF39 PRPF39-DT PRPF4 PRPF40A PRPF40B PRPF6 PRPF8 PRPH PRPS1 PRPS1L1 PRPS2 PRPSAP1 PRPSAP2 PRR11 PRR12 PRR13 PRR14 PRR14L PRR16 PRR19 PRR27 PRR29
PRR3 PRR35 PRR36 PRR4 PRR5 PRR5-ARHGAP8 PRR5L PRR7 PRRC1 PRRC2A PRRC2B PRRC2C PRRG1 PRRG2 PRRG4 PRRT1 PRRT2 PRRT3 PRRT3-AS1 PRRT4 PRRX1 PRRX2 PRSS12 PRSS16 PRSS22
PRSS23 PRSS27 PRSS29P PRSS33 PRSS35 PRSS36 PRSS46P PRSS48 PRSS56 PRTFDC1 PRTG PRUNE1 PRUNE2 PRX PRXL2A PRXL2AP1 PRXL2B PRXL2C PSAP PSAT1 PSAT1P3 PSCA PSD PSD2 PSD2-AS1
PSD3 PSEN1 PSEN2 PSENEN PSG2 PSG4 PSG5 PSG6 PSIP1 PSKH1 PSMA1 PSMA2 PSMA3 PSMA3-AS1 PSMA4 PSMA5 PSMA6 PSMA7 PSMB1 PSMB10 PSMB3 PSMB4 PSMB5 PSMB6 PSMB7
PSMB9 PSMC2 PSMC3 PSMC3IP PSMC4 PSMC5 PSMC6 PSMD1 PSMD10 PSMD11 PSMD12 PSMD13 PSMD14 PSMD2 PSMD3 PSMD4 PSMD7 PSMD7-DT PSMD8 PSMD9 PSME1 PSME2 PSME3 PSME3IP1 PSME4
PSMF1 PSMG1 PSMG2 PSMG3 PSMG3-AS1 PSMG4 PSORS1C1 PSPC1 PSPH PSRC1 PSTK PSTPIP1 PTBP1 PTBP2 PTBP3 PTCD1 PTCD2 PTCD2P2 PTCD3 PTCH1 PTCH2 PTDSS1 PTDSS2 PTEN PTENP1
PTENP1-AS PTER PTF1A PTGDS PTGER1 PTGER2 PTGER3 PTGER4 PTGES PTGES2 PTGES2-DT PTGES3 PTGES3L PTGES3L-AARSD1 PTGFR PTGFRN PTGIR PTGIS PTGR1 PTGR2 PTGR3 PTGS1 PTGS2 PTH1R PTH2R
PTHLH PTK2 PTK2B PTK6 PTK7 PTMA PTMAP5 PTMS PTN PTOV1 PTOV1-AS1 PTP4A1 PTP4A2 PTP4A3 PTPA PTPDC1 PTPMT1 PTPN1 PTPN11 PTPN12 PTPN13 PTPN14 PTPN18 PTPN2 PTPN21
PTPN22 PTPN23 PTPN23-DT PTPN4 PTPN5 PTPN6 PTPN9 PTPRA PTPRB PTPRD PTPRD-AS1 PTPRD-DT PTPRE PTPRF PTPRG PTPRH PTPRJ PTPRK PTPRM PTPRN PTPRN2 PTPRO PTPRS PTPRU PTPRZ1
PTRH1 PTRH2 PTRHD1 PTS PTTG1 PTTG1IP PTTG3P PTX3 PUDP PUF60 PUM1 PUM2 PUM3 PURA PURB PURG PUS1 PUS10 PUS7L PUSL1 PVALB PVALEF PVR PVT1 PWP1
PWWP2A PWWP2B PWWP3A PXDC1 PXDN PXDNL PXK PXMP2 PXMP4 PXN PXN-AS1 PXT1 PXYLP1 PYCARD PYCARD-AS1 PYCR1 PYCR2 PYCR3 PYDC2 PYGL PYGO1 PYGO2 PYM1 PYROXD1 PYROXD2
PYURF PYY PYY2 QARS1 QDPR QKI QPCT QPCTL QPRT QRFPR QRICH1 QRSL1 QRSL1P1 QSER1 QSOX1 QTGAL QTMAN QTRT1 QTRT2 R3HCC1 R3HCC1L R3HDM1 R3HDM2 R3HDM2-DT R3HDM4
R3HDML RAB10 RAB11A RAB11B RAB11B-AS1 RAB11FIP1 RAB11FIP2 RAB11FIP3 RAB11FIP4 RAB11FIP5 RAB12 RAB13 RAB14 RAB15 RAB17 RAB17-DT RAB18 RAB19 RAB1A RAB1B RAB20 RAB21 RAB22A RAB23 RAB24
RAB25 RAB26 RAB27A RAB27B RAB28 RAB29 RAB2A RAB2B RAB30 RAB30-DT RAB31 RAB32 RAB33B RAB33B-AS1 RAB34 RAB35 RAB35-AS1 RAB36 RAB37 RAB39A RAB3A RAB3C RAB3D RAB3GAP1 RAB3GAP2
RAB3IL1 RAB3IP RAB3IP-DT RAB40B RAB40C RAB41 RAB43 RAB4A RAB4A-AS1 RAB4B RAB5A RAB5B RAB5C RAB5IF RAB6A RAB6B RAB7A RAB7B RAB8A RAB8B RAB9A RAB9B RABAC1 RABEP1 RABEP2
RABEPK RABGAP1 RABGAP1L RABGAP1L-DT RABGEF1 RABGGTA RABGGTB RABIF RABL2A RABL3 RABL6 RAC1 RAC1P7 RAC2 RAC3 RACGAP1 RACK1 RAD1 RAD17 RAD18 RAD21 RAD21-AS1 RAD21L1 RAD23A RAD23B
RAD50 RAD51 RAD51-AS1 RAD51AP1 RAD51AP2 RAD51C RAD51D RAD52 RAD54B RAD54L RAD54L2 RAD9A RAD9B RADIL RADX RAE1 RAET1E RAET1G RAET1K RAET1L RAF1 RAG1 RAI1 RAI14 RAI2
RALA RALB RALBP1 RALBP1P1 RALGAPA1 RALGAPA2 RALGAPB RALGDS RALGPS1 RALGPS2 RALY RAMAC RAMP1 RAMP2 RAMP2-AS1 RAN RANBP1 RANBP10 RANBP17 RANBP3 RANBP3-DT RANBP3L RANBP6 RANBP9 RANGAP1
RANGRF RAP1B RAP1GAP RAP1GAP2 RAP1GDS1 RAP2A RAP2B RAP2C RAP2C-AS1 RAPGEF1 RAPGEF2 RAPGEF3 RAPGEF4 RAPGEF4-AS1 RAPGEF5 RAPGEF6 RAPGEFL1 RAPH1 RAPSN RARA RARA-AS1 RARB RARG RARRES1 RARRES2P6
RARRES2P9 RARS1 RARS2 RASA1 RASA2 RASA3 RASA4 RASA4B RASAL1 RASAL2 RASAL2-AS1 RASAL3 RASD1 RASD2 RASEF RASGEF1A RASGEF1B RASGEF1C RASGRF1 RASGRF2 RASGRP2 RASGRP3 RASGRP4 RASIP1 RASL10A
RASL10B RASL11A RASL11B RASSF1 RASSF1-AS1 RASSF2 RASSF3 RASSF3-AS1 RASSF4 RASSF5 RASSF6 RASSF7 RASSF8 RASSF8-AS1 RASSF9 RAVER1 RAVER2 RAX RAX2 RB1 RB1-DT RB1CC1 RBBP4 RBBP5 RBBP6
RBBP7 RBBP8 RBBP8NL RBBP9 RBCK1 RBFA RBFOX1 RBFOX2 RBFOX3 RBIS RBKS RBL1 RBL2 RBM10 RBM11 RBM12 RBM12B RBM12B-DT RBM14 RBM14-RBM4 RBM15 RBM15B RBM17 RBM18 RBM19
RBM20 RBM22 RBM23 RBM24 RBM25 RBM26 RBM26-AS1 RBM27 RBM27-POU4F3 RBM28 RBM3 RBM33 RBM33-DT RBM34 RBM38 RBM39 RBM4 RBM42 RBM45 RBM47 RBM47-AS1 RBM48 RBM4B RBM5 RBM6
RBM7 RBM8A RBMS1 RBMS2 RBMS3 RBMS3-AS3 RBMX RBMX2 RBMXL1 RBP2 RBP5 RBP7 RBPJ RBPMS RBPMS-AS1 RBSN RBX1 RC3H1 RC3H1-DT RC3H2 RCAN1 RCAN2 RCAN2-DT RCAN3 RCBTB1
RCBTB2 RCC1 RCC1L RCC2 RCC2P8 RCCD1 RCE1 RCHY1 RCL1 RCN1 RCN2 RCOR1 RCOR2 RCOR3 RD3L RDH10 RDH10-AS1 RDH11 RDH12 RDH13 RDH14 RDH5 RDM1 RDM1P5 RDX
RDXP1 REC114 RECK RECQL RECQL4 RECQL5 REDIC1 REEP1 REEP2 REEP3 REEP4 REEP5 REEP6 REL REL-DT RELA RELB RELCH RELL1 RELL2 RELN RELT REM1 REM2 RENBP
REPIN1 REPS1 REPS2 RER1 RERE RERG RESF1 REST RET RETREG1 RETREG2 RETREG3 REV1 REV3L REX1BD REXO1 REXO2 REXO4 REXO5 RF02164 RFC1 RFC2 RFC3 RFC4 RFC5
RFESD RFFL RFK RFKP2 RFKP3 RFKP6 RFNG RFPL2 RFPL3S RFT1 RFTN1 RFX1 RFX2 RFX3 RFX4 RFX5 RFX5-AS1 RFX6 RFX7 RFXANK RFXAP RGCC RGL1 RGL2 RGMA
RGMB RGMB-AS1 RGS10 RGS12 RGS13 RGS14 RGS16 RGS17 RGS19 RGS2 RGS20 RGS22 RGS3 RGS5 RGS6 RGS7 RGS8 RGS9 RGS9BP RHBDD1 RHBDD2 RHBDD3 RHBDF1 RHBDF2 RHBDL1
RHBDL3 RHCE RHEB RHEBL1 RHEX RHNO1 RHO RHOA RHOB RHOBTB1 RHOBTB2 RHOBTB2-AS1 RHOBTB3 RHOC RHOD RHOF RHOG RHOQ RHOT1 RHOT2 RHOU RHOV RHPN1 RHPN1-AS1 RHPN2
RIBC1 RIC1 RIC8A RIC8B RICTOR RIDA RIF1 RIGI RIIAD1 RILP RILPL1 RILPL2 RIMKLA RIMKLB RIMOC1 RIMS1 RIMS2 RIMS3 RIMS4 RIN1 RIN3 RING1 RINL RINT1 RIOK1
RIOK2 RIOK3 RIOX1 RIOX2 RIPK1 RIPK2 RIPK4 RIPOR1 RIPOR2 RIPPLY1 RIPPLY2 RIT1 RITA1 RLBP1 RLF RLIG1 RLIG1P1 RLIM RLIMP2 RLN1 RMC1 RMDN1 RMDN2 RMDN3 RMI1
RMI2 RMND1 RMND5A RMND5B RMP24 RMP64 RMRP RN7SK RN7SKP10 RN7SKP114 RN7SKP116 RN7SKP123 RN7SKP125 RN7SKP135 RN7SKP144 RN7SKP152 RN7SKP161 RN7SKP168 RN7SKP169 RN7SKP172 RN7SKP175 RN7SKP187 RN7SKP188 RN7SKP204 RN7SKP210
RN7SKP23 RN7SKP236 RN7SKP241 RN7SKP256 RN7SKP270 RN7SKP276 RN7SKP279 RN7SKP288 RN7SKP37 RN7SKP6 RN7SKP64 RN7SKP8 RN7SKP92 RN7SL1 RN7SL141P RN7SL153P RN7SL160P RN7SL163P RN7SL164P RN7SL174P RN7SL180P RN7SL187P RN7SL18P RN7SL198P RN7SL2
RN7SL230P RN7SL234P RN7SL242P RN7SL252P RN7SL262P RN7SL268P RN7SL274P RN7SL278P RN7SL288P RN7SL300P RN7SL303P RN7SL305P RN7SL308P RN7SL310P RN7SL311P RN7SL321P RN7SL322P RN7SL332P RN7SL339P RN7SL342P RN7SL344P RN7SL346P RN7SL361P RN7SL375P RN7SL393P
RN7SL39P RN7SL402P RN7SL408P RN7SL45P RN7SL470P RN7SL474P RN7SL475P RN7SL482P RN7SL484P RN7SL487P RN7SL492P RN7SL521P RN7SL525P RN7SL546P RN7SL559P RN7SL561P RN7SL566P RN7SL575P RN7SL578P RN7SL582P RN7SL598P RN7SL604P RN7SL606P RN7SL635P RN7SL644P
RN7SL653P RN7SL668P RN7SL672P RN7SL67P RN7SL688P RN7SL698P RN7SL704P RN7SL716P RN7SL732P RN7SL735P RN7SL736P RN7SL740P RN7SL744P RN7SL749P RN7SL774P RN7SL782P RN7SL784P RN7SL798P RN7SL832P RN7SL840P RN7SL868P RN7SL869P RN7SL87P RN7SL96P RNA5SP104
RNA5SP124 RNA5SP127 RNA5SP131 RNA5SP135 RNA5SP146 RNA5SP152 RNA5SP174 RNA5SP181 RNA5SP193 RNA5SP207 RNA5SP21 RNA5SP218 RNA5SP221 RNA5SP239 RNA5SP249 RNA5SP260 RNA5SP263 RNA5SP277 RNA5SP282 RNA5SP283 RNA5SP284 RNA5SP293 RNA5SP324 RNA5SP334 RNA5SP339
RNA5SP367 RNA5SP372 RNA5SP390 RNA5SP396 RNA5SP40 RNA5SP409 RNA5SP434 RNA5SP444 RNA5SP445 RNA5SP481 RNA5SP482 RNA5SP484 RNA5SP486 RNA5SP488 RNA5SP491 RNA5SP492 RNA5SP498 RNA5SP505 RNA5SP531 RNA5SP67 RNA5SP68 RNA5SP85 RNA5SP86 RNA5SP95 RNASE1
RNASE11 RNASE13 RNASE4 RNASE8 RNASEH1 RNASEH1-DT RNASEH1P2 RNASEH2A RNASEH2B RNASEH2C RNASEK RNASEK-C17orf49 RNASEL RNASET2 RND1 RND2 RND3 RNF10 RNF103 RNF103-CHMP3 RNF11 RNF111 RNF114 RNF115 RNF121
RNF122 RNF123 RNF125 RNF126 RNF126P1 RNF128 RNF13 RNF130 RNF135 RNF138 RNF139 RNF139-DT RNF14 RNF141 RNF144A RNF144B RNF145 RNF146 RNF149 RNF150 RNF152 RNF157 RNF157-AS1 RNF166 RNF168
RNF169 RNF17 RNF170 RNF180 RNF182 RNF185 RNF187 RNF19A RNF19B RNF2 RNF207 RNF208 RNF213 RNF213-AS1 RNF214 RNF215 RNF216 RNF216P1 RNF217 RNF217-AS1 RNF220 RNF222 RNF225 RNF227 RNF24
RNF25 RNF26 RNF31 RNF32 RNF32-DT RNF34 RNF38 RNF39 RNF4 RNF40 RNF41 RNF43 RNF44 RNF5 RNF6 RNF7 RNF8 RNFT1 RNFT1-DT RNFT2 RNGTT RNH1 RNMT RNPC3 RNPC3-DT
RNPEP RNPEPL1 RNPS1 RNU1-1 RNU1-100P RNU1-125P RNU1-136P RNU1-15P RNU1-2 RNU1-38P RNU1-5P RNU1-61P RNU1-6P RNU1-75P RNU1-8P RNU11 RNU11-3P RNU12 RNU2-14P RNU2-16P RNU2-17P RNU2-2 RNU2-27P RNU2-36P RNU2-37P
RNU2-4P RNU2-51P RNU2-59P RNU2-63P RNU2-64P RNU4-1 RNU4-15P RNU4-2 RNU4-24P RNU4-41P RNU4-50P RNU4-78P RNU4-82P RNU4ATAC RNU4ATAC11P RNU5A-1 RNU5A-2P RNU5A-7P RNU5B-1 RNU5E-1 RNU5E-4P RNU5E-6P RNU5F-1 RNU5F-8P RNU6-1
RNU6-1003P RNU6-1068P RNU6-1089P RNU6-1094P RNU6-1095P RNU6-1097P RNU6-110P RNU6-1115P RNU6-1136P RNU6-1143P RNU6-1158P RNU6-1160P RNU6-1165P RNU6-1169P RNU6-1187P RNU6-118P RNU6-1203P RNU6-1209P RNU6-1214P RNU6-1215P RNU6-1243P RNU6-125P RNU6-1265P RNU6-1267P RNU6-1271P
RNU6-1274P RNU6-1276P RNU6-1279P RNU6-1297P RNU6-1305P RNU6-1315P RNU6-1327P RNU6-141P RNU6-165P RNU6-169P RNU6-173P RNU6-176P RNU6-189P RNU6-198P RNU6-2 RNU6-231P RNU6-238P RNU6-247P RNU6-262P RNU6-285P RNU6-288P RNU6-32P RNU6-338P RNU6-363P RNU6-370P
RNU6-373P RNU6-389P RNU6-390P RNU6-40P RNU6-415P RNU6-430P RNU6-433P RNU6-46P RNU6-470P RNU6-471P RNU6-475P RNU6-476P RNU6-48P RNU6-491P RNU6-509P RNU6-519P RNU6-523P RNU6-539P RNU6-548P RNU6-549P RNU6-554P RNU6-563P RNU6-564P RNU6-584P RNU6-597P
RNU6-608P RNU6-615P RNU6-61P RNU6-622P RNU6-627P RNU6-640P RNU6-642P RNU6-647P RNU6-660P RNU6-682P RNU6-7 RNU6-702P RNU6-710P RNU6-715P RNU6-750P RNU6-775P RNU6-781P RNU6-786P RNU6-790P RNU6-794P RNU6-796P RNU6-8 RNU6-807P RNU6-822P RNU6-832P
RNU6-833P RNU6-834P RNU6-845P RNU6-850P RNU6-855P RNU6-883P RNU6-9 RNU6-916P RNU6-917P RNU6-920P RNU6-921P RNU6-92P RNU6-939P RNU6-945P RNU6-951P RNU6-969P RNU6-979P RNU6-982P RNU6-984P RNU6-986P RNU6-990P RNU6-998P RNU6ATAC RNU6ATAC18P RNU6ATAC27P
RNU6ATAC34P RNU6ATAC4P RNU7-1 RNU7-103P RNU7-10P RNU7-111P RNU7-134P RNU7-13P RNU7-171P RNU7-175P RNU7-18P RNU7-194P RNU7-27P RNU7-54P RNU7-57P RNU7-61P RNU7-70P RNU7-81P RNVU1-1 RNVU1-14 RNVU1-15 RNVU1-2 RNVU1-21 RNVU1-22 RNVU1-23
RNVU1-26 RNVU1-27 RNVU1-28 RNVU1-2A RNVU1-3 RNVU1-31 RNVU1-4 RNVU1-6 RNVU1-7 RNY1P12 RNY3 RNY3P12 RNY4 RNY4P13 RNY4P6 RO60 ROBO1 ROBO2 ROBO3 ROCK1 ROCK1P1 ROCK2 ROGDI ROM1 ROMO1
ROPN1L ROR1 ROR2 RORA RORA-AS1 RORB RORC ROSSALIND RP2 RP9 RP9P RPA1 RPA2 RPAIN RPAP1 RPAP2 RPAP3 RPE RPE65 RPEL1 RPEP1 RPF1 RPF2 RPGR RPGRIP1
RPGRIP1L RPH3A RPH3AL RPIA RPL10 RPL10A RPL10P1 RPL10P13 RPL10P15 RPL10P9 RPL11 RPL12 RPL12P3 RPL12P6 RPL13 RPL13A RPL13AP20 RPL13AP21 RPL13AP27 RPL13P5 RPL14 RPL14P1 RPL14P3 RPL14P4 RPL15
RPL15P18 RPL17 RPL17-C18orf32 RPL17P1 RPL17P33 RPL17P39 RPL17P50 RPL18 RPL18A RPL18AP10 RPL18AP12 RPL18AP8 RPL19 RPL19P2 RPL21 RPL21P122 RPL21P125 RPL21P128 RPL21P130 RPL21P137 RPL21P2 RPL21P25 RPL21P26 RPL21P5 RPL21P54
RPL21P86 RPL21P96 RPL21P97 RPL22 RPL22L1 RPL23 RPL23A RPL23AP21 RPL23AP23 RPL23AP41 RPL23AP5 RPL23AP61 RPL23AP7 RPL23AP74 RPL23AP77 RPL23AP79 RPL23AP82 RPL23P5 RPL24 RPL24P5 RPL24P6 RPL26 RPL26L1 RPL26L1-AS1 RPL26P30
RPL26P33 RPL26P4 RPL26P8 RPL27 RPL27A RPL27P6 RPL28 RPL29 RPL29P34 RPL29P35 RPL3 RPL30 RPL31 RPL31P15 RPL31P21 RPL31P59 RPL32P13 RPL32P29 RPL32P3 RPL32P37 RPL34 RPL34P17 RPL34P28 RPL34P5 RPL34P8
RPL34P9 RPL35 RPL35A RPL35P6 RPL36 RPL36A RPL36A-HNRNPH2 RPL36AL RPL36AP45 RPL36AP48 RPL36P6 RPL37 RPL37A RPL37A-DT RPL37AP9 RPL37P12 RPL37P19 RPL37P9 RPL38 RPL39 RPL39L RPL39P16 RPL3L RPL3P13 RPL4
RPL41 RPL41P2 RPL5 RPL5P3 RPL5P33 RPL5P4 RPL6 RPL6P10 RPL6P28 RPL7 RPL7A RPL7AP24 RPL7AP31 RPL7AP54 RPL7AP60 RPL7AP67 RPL7AP78 RPL7L1 RPL7L1P21 RPL7P10 RPL7P47 RPL7P5 RPL7P57 RPL7P7 RPL8
RPL8P4 RPL9 RPL9P12 RPL9P25 RPL9P3 RPL9P30 RPLP0 RPLP1 RPLP1P9 RPLP2 RPN1 RPN2 RPP14 RPP21 RPP25L RPP38 RPP38-DT RPP40 RPPH1 RPRD1A RPRD1B RPRD2 RPRM RPRML RPS10
RPS10-NUDT3 RPS10P10 RPS10P11 RPS10P27 RPS10P3 RPS10P30 RPS11 RPS12 RPS12P10 RPS12P20 RPS12P31 RPS13P2 RPS13P3 RPS13P4 RPS13P8 RPS14 RPS15 RPS15A RPS15AP1 RPS15AP11 RPS15AP39 RPS15P5 RPS15P7 RPS16 RPS17
RPS17P6 RPS18 RPS18P7 RPS19 RPS19BP1 RPS19P2 RPS2 RPS20 RPS20P23 RPS20P30 RPS20P6 RPS21 RPS21-DT RPS23 RPS24 RPS25 RPS26 RPS27 RPS27A RPS27L RPS27P30 RPS28 RPS29 RPS2P13 RPS2P16
RPS2P31 RPS2P32 RPS2P42 RPS2P48 RPS2P49 RPS2P57 RPS2P8 RPS3 RPS3A RPS3AP18 RPS3AP24 RPS3AP47 RPS4X RPS4XP10 RPS4XP14 RPS4XP16 RPS4XP19 RPS4XP20 RPS4XP7 RPS4Y1 RPS5 RPS5P3 RPS5P6 RPS6 RPS6KA1
RPS6KA2 RPS6KA3 RPS6KA4 RPS6KA5 RPS6KB1 RPS6KB2 RPS6KC1 RPS6KL1 RPS6P12 RPS6P8 RPS7 RPS7P1 RPS8 RPS9 RPSA RPSAP25 RPSAP31 RPSAP36 RPSAP4 RPSAP45 RPSAP51 RPTOR RPUSD1 RPUSD2 RPUSD3
RPUSD4 RRAGA RRAGB RRAGC RRAGC-DT RRAGD RRAS RRAS2 RRBP1 RREB1 RRM1 RRM2B RRM2P2 RRN3P1 RRP1 RRP12 RRP15 RRP1B RRP36 RRP7A RRP7BP RRP8 RRP9 RSAD1 RSAD2
RSBN1 RSBN1L RSF1 RSKR RSL1D1 RSL24D1 RSPH1 RSPH1-DT RSPH14 RSPH3 RSPH4A RSPH9 RSPO1 RSPO3 RSPRY1 RSRC1 RSRC2 RSRP1 RSU1 RTBDN-AS1 RTCA RTEL1 RTEL1-TNFRSF6B RTF1 RTF2
RTKN RTKN2 RTL10 RTL5 RTL6 RTL8A RTL8B RTL9 RTN1 RTN2 RTN3 RTN4 RTN4IP1 RTN4R RTN4RL1 RTN4RL2 RTRAF RTTN RUBCN RUBCNL RUFY1 RUFY2 RUFY3 RUFY4 RUMY1
RUMY2 RUNDC1 RUNDC3A RUNDC3B RUNX1T1 RUNX2 RUNX3 RUSC1 RUSC1-AS1 RUSC2 RUSF1 RUSF1-DT RUVBL1 RUVBL1-AS1 RUVBL2 RWDD1 RWDD2A RWDD2B RWDD3 RWDD3-DT RWDD4 RXFP4 RXRA RXRB RXRG
RXYLT1 RYK RYR2 RYR3 RYR3-DT S100A10 S100A11 S100A12 S100A16 S100A2 S100A4 S100A7A S100P S100PBP S100Z S1PR1 S1PR2 S1PR5 SAA1 SAAL1 SAC3D1 SACK1E SACK1F SACK1G SACM1L
SACS SAE1 SAFB SAFB2 SAG SALL1 SALL2 SAMD10 SAMD11 SAMD12 SAMD13 SAMD14 SAMD3 SAMD4A SAMD4B SAMD5 SAMD8 SAMM50 SAMTOR SANBR SAP130 SAP18 SAP30 SAP30-DT SAP30BP
SAP30L SAP30L-AS1 SAPCD1 SAPCD2 SAPCD2P4 SAR1A SAR1B SARAF SARM1 SARNP SARS1 SARS2 SASH1 SASS6 SAT1 SAT1-DT SAT2 SATB1 SATB2 SATB2-AS1 SAV1 SAXO1 SAXO2 SAXO3 SAXO4
SAXO5 SAXO6 SAYSD1 SBDS SBDSP1 SBF1 SBF2 SBF2-AS1 SBK1 SBK2 SBNO1 SBNO1-AS1 SBNO2 SC5D SCAANT1 SCAF1 SCAF11 SCAF4 SCAF8 SCAI SCAMP1 SCAMP1-AS1 SCAMP2 SCAMP3 SCAMP4
SCAMP5 SCAND1 SCAND3 SCAND3-AS1 SCAP SCAPER SCARA3 SCARA5 SCARB1 SCARB2 SCARF1 SCARNA10 SCARNA13 SCARNA14 SCARNA16 SCARNA17 SCARNA2 SCARNA20 SCARNA7 SCART1 SCAT1 SCAT2 SCD SCD5 SCEL
SCFD1 SCG3 SCG5 SCGB1D1 SCGB1D2 SCGB3A1 SCGN SCIN SCLT1 SCLY SCMH1 SCMH1-DT SCML1 SCN10A SCN1B SCN2A SCN2B SCN3B SCN4B SCN7A SCN8A SCN9A SCNN1A SCO1 SCO2
SCOC SCP2 SCPEP1 SCRG1 SCRIB SCRN1 SCRN2 SCRN3 SCRT1 SCTR SCTR-AS1 SCUBE1 SCUBE1-AS1 SCUBE2 SCUBE3 SCYL1 SCYL2 SCYL2P1 SCYL3 SDAD1 SDAD1-AS1 SDAD1P1 SDC1 SDC2 SDC4
SDCBP SDCBP2 SDCBP2-AS1 SDCCAG8 SDE2 SDF2 SDF2L1 SDF4 SDHA SDHAF1 SDHAF2 SDHAF3 SDHAF4 SDHAP1 SDHAP2 SDHAP3 SDHAP4 SDHB SDHC SDK1 SDK1-AS1 SDR16C5 SDR39U1 SDR42E1P5 SDR42E2
SDSL SEC11A SEC11C SEC13 SEC14L1 SEC14L2 SEC14L5 SEC16A SEC1P SEC22A SEC22B SEC22C SEC23A SEC23A-AS1 SEC23B SEC23IP SEC24A SEC24B SEC24B-AS1 SEC24C SEC24D SEC31A SEC31B SEC61A1 SEC61A2
SEC61B SEC61G SEC62 SEC63 SECISBP2 SECISBP2L SECTM1 SEH1L SEL1L SEL1L2 SELENBP1 SELENOF SELENOH SELENOI SELENOK SELENOM SELENON SELENOO SELENOOLP SELENOP SELENOS SELENOT SELENOV SELENOW SELL
SELP SELPLG SEM1 SEMA3A SEMA3B SEMA3C SEMA3E SEMA3G SEMA4A SEMA4B SEMA4C SEMA4D SEMA4G SEMA5A SEMA5B SEMA6A SEMA6A-AS2 SEMA6B SEMA6C SEMA6D SEMA7A SENP1 SENP2 SENP3 SENP5
SENP6 SENP7 SENP8 SEPHS1 SEPSECS SEPTIN1 SEPTIN10 SEPTIN11 SEPTIN2 SEPTIN3 SEPTIN4 SEPTIN5 SEPTIN6 SEPTIN7 SEPTIN7-DT SEPTIN7P13 SEPTIN7P2 SEPTIN8 SEPTIN9 SERAC1 SERBP1 SERF2 SERGEF SERHL2 SERINC2
SERINC3 SERINC4 SERINC5 SERP1 SERPINA10 SERPINA3 SERPINA4 SERPINA5 SERPINB1 SERPINB2 SERPINB6 SERPINB8 SERPINE1 SERPINE2 SERPINF2 SERPING1 SERPINH1 SERPINI1 SERTAD1 SERTAD2 SERTAD3 SERTAD3-AS1 SERTAD4 SERTM1 SESN1
SESN2 SESN3 SESTD1 SET SETBP1 SETBP1-DT SETD1A SETD1B SETD2 SETD3 SETD4 SETD5 SETD6 SETD9 SETDB1 SETDB2 SETMAR SETX SEZ6 SEZ6L SEZ6L2 SF1 SF3A1 SF3A2 SF3A3
SF3B1 SF3B2 SF3B3 SF3B4 SF3B5 SF3B6 SFI1 SFMBT1 SFMBT2 SFN SFPQ SFR1 SFRP5 SFSWAP SFT2D1 SFT2D2 SFT2D3 SFTA3 SFTPC SFXN1 SFXN2 SFXN3 SFXN4 SFXN5 SGCB
SGCE SGF29 SGIP1 SGK1 SGK2 SGK3 SGMS1 SGMS2 SGO1 SGO2 SGPL1 SGPP1 SGPP2 SGSH SGSM1 SGSM2 SGSM3 SGTA SGTB SH2B1 SH2B2 SH2B3 SH2D3A SH2D3C SH2D4A
SH2D5 SH2D6 SH2D7 SH3BGR SH3BGRL SH3BGRL2 SH3BGRL3 SH3BP1 SH3BP2 SH3BP4 SH3BP5 SH3BP5-AS1 SH3BP5L SH3D19 SH3GL1 SH3GL2 SH3GL3 SH3GLB1 SH3GLB2 SH3KBP1 SH3PXD2A SH3PXD2B SH3RF1 SH3RF2 SH3TC2
SH3TC2-DT SH3YL1 SHANK1 SHANK2 SHARPIN SHB SHBG SHC1 SHC2 SHC3 SHC4 SHCBP1 SHCBP1L SHD SHF SHFL SHH SHISA2 SHISA4 SHISA5 SHISA7 SHISA8 SHISA9 SHKBP1 SHLD1
SHLD2 SHLD2P1 SHLD3 SHMT1 SHMT2 SHOC1 SHOC2 SHOX2 SHPK SHPRH SHQ1 SHROOM1 SHTN1 SIAE SIAH1 SIAH2 SIDT1 SIDT2 SIGIRR SIGLEC11 SIGMAR1 SIK2 SIK3 SIKE1 SIL1
SIM1 SIM2 SIMC1 SIN3A SIN3B SINHCAF SIPA1 SIPA1L1 SIPA1L1-AS1 SIPA1L2 SIPA1L3 SIRAL1 SIRAL2 SIRLNT SIRPA SIRT1 SIRT2 SIRT3 SIRT4 SIRT5 SIRT6 SIRT7 SIVA1 SIX1 SIX2
SIX4 SIX5 SIX6 SKA1 SKA2 SKAP2 SKI SKIC2 SKIC3 SKIC8 SKIDA1 SKIL SKOR1 SKOR2 SKP1 SKP2 SLA SLAIN1 SLAIN2 SLAMF8 SLBP SLC10A3 SLC10A4 SLC10A7 SLC11A2
SLC12A1 SLC12A2 SLC12A2-DT SLC12A4 SLC12A5 SLC12A5-AS1 SLC12A6 SLC12A7 SLC12A8 SLC12A9 SLC12A9-AS1 SLC13A3 SLC14A1 SLC14A2 SLC15A1 SLC15A2 SLC15A3 SLC15A4 SLC16A1 SLC16A10 SLC16A11 SLC16A12 SLC16A13 SLC16A14 SLC16A2
SLC16A3 SLC16A4 SLC16A5 SLC16A6 SLC16A7 SLC16A8 SLC16A9 SLC17A7 SLC17A8 SLC18A1 SLC18A3 SLC18B1 SLC19A1 SLC19A2 SLC19A3 SLC1A2 SLC1A2-AS1 SLC1A2-AS2 SLC1A3 SLC1A4 SLC1A5 SLC1A6 SLC20A1 SLC20A2 SLC22A11
SLC22A15 SLC22A17 SLC22A23 SLC22A24 SLC22A4 SLC22A5 SLC22A6 SLC22A8 SLC23A2 SLC24A1 SLC24A3-AS1 SLC24A4 SLC25A1 SLC25A10 SLC25A12 SLC25A13 SLC25A14 SLC25A15 SLC25A16 SLC25A17 SLC25A19 SLC25A20 SLC25A21 SLC25A21-AS1 SLC25A22
SLC25A23 SLC25A24 SLC25A25 SLC25A26 SLC25A27 SLC25A28 SLC25A29 SLC25A3 SLC25A30 SLC25A32 SLC25A33 SLC25A35 SLC25A36 SLC25A37 SLC25A39 SLC25A3P1 SLC25A4 SLC25A40 SLC25A42 SLC25A43 SLC25A44 SLC25A45 SLC25A46 SLC25A48 SLC25A51
SLC25A53 SLC25A6 SLC26A11 SLC26A2 SLC26A5 SLC26A6 SLC26A7 SLC26A8 SLC26A9 SLC27A1 SLC27A2 SLC27A3 SLC27A4 SLC27A5 SLC27A6 SLC28A1 SLC28A2-AS1 SLC29A1 SLC29A2 SLC29A3 SLC29A4 SLC2A1 SLC2A1-DT SLC2A10 SLC2A11
SLC2A12 SLC2A13 SLC2A3 SLC2A4 SLC2A4RG SLC2A6 SLC2A8 SLC2A9 SLC30A1 SLC30A10 SLC30A2 SLC30A3 SLC30A4 SLC30A5 SLC30A6 SLC30A6-DT SLC30A7 SLC30A9 SLC31A1 SLC31A2 SLC32A1 SLC33A1 SLC33A2 SLC34A2 SLC35A1
SLC35A2 SLC35A3 SLC35A4 SLC35A5 SLC35B1 SLC35B2 SLC35B3 SLC35B4 SLC35C1 SLC35D1 SLC35D4 SLC35E1 SLC35E2B SLC35E3 SLC35E4 SLC35F1 SLC35F2 SLC35F3 SLC35F4 SLC35F5 SLC35F6 SLC35G1 SLC35G2 SLC35H1 SLC36A1
SLC36A2 SLC36A4 SLC37A1 SLC37A2 SLC37A3 SLC37A4 SLC38A1 SLC38A10 SLC38A11 SLC38A12 SLC38A2 SLC38A2-AS1 SLC38A3 SLC38A4 SLC38A4-AS1 SLC38A5 SLC38A6 SLC38A9 SLC39A1 SLC39A10 SLC39A11 SLC39A12-AS1 SLC39A13 SLC39A14 SLC39A2
SLC39A3 SLC39A4 SLC39A5 SLC39A6 SLC39A7 SLC39A8 SLC39A9 SLC3A2 SLC40A1 SLC41A1 SLC41A2 SLC41A3 SLC41A3-AS1 SLC43A1 SLC43A2 SLC43A3 SLC44A1 SLC44A2 SLC44A3 SLC44A3-AS1 SLC44A4 SLC45A3 SLC46A1 SLC46A3 SLC47A1
